PD228395
Homo sapiens, Probes & Drugs

Targets (11):
- ALDH1A1 (aldehyde dehydrogenase 1 family member A1): biochemical pActivity 4.75
- FFP: biochemical pActivity 4.9
- KMT2A (lysine methyltransferase 2A): biochemical pActivity 4.45
- L3MBTL1 (L3MBTL histone methyl-lysine binding protein 1): biochemical pActivity 4.6
- MAPT (microtubule associated protein tau): biochemical pActivity 4.62
- MEN1 (menin 1): biochemical pActivity 4.45
- NPSR1 (neuropeptide S receptor 1): biochemical pActivity 4.9
- PKM (pyruvate kinase M1/2): biochemical pActivity 4.6
- POLB (DNA polymerase beta): biochemical pActivity 4.4
- RPL19A: biochemical pActivity 5.25
- TGR: biochemical pActivity 5.05
